RNA export from nucleus
Mus musculus, miEAA, miRPathDB GO Biological process mature

microRNAs (3):
mmu-miR-222-3p, mmu-miR-206-3p, mmu-miR-1a-3p
